# Increased CD4-positive, Alpha-Beta Memory T Cell Number MP:0010835

Organism: Mus musculus
Source: Enrichr library MGI Mammalian Phenotype Level 4 2024
Set type: genes associated with a phenotype
Resource: http://www.informatics.jax.org/

Genes (12):
Syk, Hbs1l, Rasgrp1, Tnf, Ncf2, Ptpn22, Bach2, Cxcr2, Arpc1b, Unc93b1, Arhgef1, Cog6
